iron hypersensitive
Caenorhabditis elegans, WormBase phenotype annotations

Animals respond to iron at a lower concentration or a shorter exposure compared to control animals.

Identifier: WBPhenotype:0002257
Parent terms: is a metal response variant; is a chemical hypersensitive

Genes whose perturbation gives this phenotype (1):
- haly-1 (Histidine ammonia-lyase): (allele) WBPaper00038278
